Driver genes in OVT
Homo sapiens, IntOGen compendium of mutational cancer drivers

Parent terms: is a Cancer driver genes, all tumour types

Drivers (54):
- ACKR3 (atypical chemokine receptor 3): activating, (1% of 409 samples, TCGA_WXS_OVT)
- ARHGAP35 (Rho GTPase activating protein 35): loss of function, (2% of 409 samples, TCGA_WXS_OVT)
- ARID1A (AT-rich interaction domain 1A): loss of function, (3% of 68 samples, CPTAC_WXS_OVT_2020); (4% of 174 samples, HARTWIG_WGS_OVT_2023); 1 more
- ARID2 (AT-rich interaction domain 2): activating, (2% of 174 samples, HARTWIG_WGS_OVT_2023)
- ATRX (ATRX chromatin remodeler): loss of function, (3% of 174 samples, HARTWIG_WGS_OVT_2023)
- BRAF (B-Raf proto-oncogene, serine/threonine kinase): activating, (2% of 174 samples, HARTWIG_WGS_OVT_2023)
- BRCA1 (BRCA1 DNA repair associated): loss of function, (11% of 18 samples, ICGC_WGS_OVT_OV_AU_2019); (6% of 68 samples, CPTAC_WXS_OVT_2020); 2 more | activating, (3% of 174 samples, HARTWIG_WGS_OVT_2023)
- BRCA2 (BRCA2 DNA repair associated): loss of function, (17% of 18 samples, ICGC_WGS_OVT_OV_AU_2019); (5% of 110 samples, PCAWG_WGS_OVARY_ADENOCA); 1 more
- CARD11 (caspase recruitment domain family member 11): loss of function, (6% of 68 samples, CPTAC_WXS_OVT_2020)
- CDK12 (cyclin dependent kinase 12): loss of function, (5% of 110 samples, PCAWG_WGS_OVARY_ADENOCA); (4% of 409 samples, TCGA_WXS_OVT)
- CREBBP (CREB binding lysine acetyltransferase): activating, (2% of 409 samples, TCGA_WXS_OVT)
- CSMD3 (CUB and Sushi multiple domains 3): activating, (10% of 174 samples, HARTWIG_WGS_OVT_2023); (10% of 409 samples, TCGA_WXS_OVT)
- CTNNB1 (catenin beta 1): activating, (2% of 174 samples, HARTWIG_WGS_OVT_2023)
- CTNND2 (catenin delta 2): activating, (11% of 18 samples, ICGC_WGS_OVT_OV_AU_2019)
- ELL (elongation factor for RNA polymerase II): activating, (11% of 18 samples, ICGC_WGS_OVT_OV_AU_2019)
- ERBB2 (erb-b2 receptor tyrosine kinase 2): activating, (1% of 409 samples, TCGA_WXS_OVT)
- FAT1 (FAT atypical cadherin 1): activating, (5% of 174 samples, HARTWIG_WGS_OVT_2023)
- FGFR1 (fibroblast growth factor receptor 1): activating, (2% of 174 samples, HARTWIG_WGS_OVT_2023); (1% of 409 samples, TCGA_WXS_OVT)
- FOXL2 (forkhead box L2): activating, (5% of 174 samples, HARTWIG_WGS_OVT_2023)
- GPC5 (glypican 5): loss of function, (1% of 409 samples, TCGA_WXS_OVT)
- JAK1 (Janus kinase 1): activating, (11% of 18 samples, ICGC_WGS_OVT_OV_AU_2019)
- KDM5C (lysine demethylase 5C): loss of function, (1% of 174 samples, HARTWIG_WGS_OVT_2023)
- KMT2A (lysine methyltransferase 2A): activating, (4% of 409 samples, TCGA_WXS_OVT)
- KMT2C (lysine methyltransferase 2C): loss of function, (5% of 174 samples, HARTWIG_WGS_OVT_2023)
- KMT2D (lysine methyltransferase 2D): loss of function, (7% of 174 samples, HARTWIG_WGS_OVT_2023)
- KRAS (KRas proto-oncogene, GTPase): activating, (11% of 174 samples, HARTWIG_WGS_OVT_2023); (1% of 409 samples, TCGA_WXS_OVT)
- LATS1 (large tumor suppressor kinase 1): activating, (5% of 110 samples, PCAWG_WGS_OVARY_ADENOCA)
- LRP1B (LDL receptor related protein 1B): activating, (5% of 409 samples, TCGA_WXS_OVT)
- MYH9 (myosin heavy chain 9): loss of function, (3% of 409 samples, TCGA_WXS_OVT)
- NBEA (neurobeachin): loss of function, (3% of 174 samples, HARTWIG_WGS_OVT_2023)
- NF1 (neurofibromin 1): loss of function, (11% of 18 samples, ICGC_WGS_OVT_OV_AU_2019); (6% of 174 samples, HARTWIG_WGS_OVT_2023); 2 more
- NF2 (NF2, moesin-ezrin-radixin like (MERLIN) tumor suppressor): loss of function, (2% of 174 samples, HARTWIG_WGS_OVT_2023)
- NOTCH1 (notch receptor 1): loss of function, (2% of 174 samples, HARTWIG_WGS_OVT_2023)
- NRAS (NRAS proto-oncogene, GTPase): loss of function, (1% of 409 samples, TCGA_WXS_OVT)
- NUTM1 (NUT midline carcinoma family member 1): loss of function, (1% of 409 samples, TCGA_WXS_OVT)
- PALB2 (partner and localizer of BRCA2): loss of function, (4% of 110 samples, PCAWG_WGS_OVARY_ADENOCA)
- PIK3CA (phosphatidylinositol-4,5-bisphosphate 3-kinase catalytic subunit alpha): activating, (9% of 174 samples, HARTWIG_WGS_OVT_2023); (3% of 409 samples, TCGA_WXS_OVT)
- PIK3R1 (phosphoinositide-3-kinase regulatory subunit 1): activating, (1% of 174 samples, HARTWIG_WGS_OVT_2023)
- PPP2R1A (protein phosphatase 2 scaffold subunit Aalpha): activating, (1% of 409 samples, TCGA_WXS_OVT)
- PREX2 (phosphatidylinositol-3,4,5-trisphosphate dependent Rac exchange factor 2): loss of function, (4% of 174 samples, HARTWIG_WGS_OVT_2023)
- PTEN (phosphatase and tensin homolog): loss of function, (2% of 174 samples, HARTWIG_WGS_OVT_2023)
- PTPRB (protein tyrosine phosphatase receptor type B): loss of function, (6% of 174 samples, HARTWIG_WGS_OVT_2023); (3% of 409 samples, TCGA_WXS_OVT)
- PTPRD (protein tyrosine phosphatase receptor type D): activating, (3% of 174 samples, HARTWIG_WGS_OVT_2023)
- PTPRT (protein tyrosine phosphatase receptor type T): activating, (3% of 110 samples, PCAWG_WGS_OVARY_ADENOCA)
- RB1 (RB transcriptional corepressor 1): loss of function, (3% of 174 samples, HARTWIG_WGS_OVT_2023); (2% of 110 samples, PCAWG_WGS_OVARY_ADENOCA); 1 more
- RNF43 (ring finger protein 43): activating, (1% of 409 samples, TCGA_WXS_OVT)
- ROS1 (ROS proto-oncogene 1, receptor tyrosine kinase): activating, (3% of 68 samples, CPTAC_WXS_OVT_2020)
- SETD1B (SET domain containing 1B, histone lysine methyltransferase): loss of function, (2% of 110 samples, PCAWG_WGS_OVARY_ADENOCA)
- SMARCA4 (SWI/SNF related BAF chromatin remodeling complex subunit ATPase 4): ambiguous mode, (2% of 174 samples, HARTWIG_WGS_OVT_2023)
- STAT5B (signal transducer and activator of transcription 5B): activating, (1% of 409 samples, TCGA_WXS_OVT)
- TNC (tenascin C): loss of function, (3% of 68 samples, CPTAC_WXS_OVT_2020)
- TP53 (tumor protein p53): loss of function, (83% of 18 samples, ICGC_WGS_OVT_OV_AU_2019); (53% of 68 samples, CPTAC_WXS_OVT_2020); 3 more
- WWTR1 (WW domain containing transcription regulator 1): activating, (2% of 174 samples, HARTWIG_WGS_OVT_2023)
- ZNF521 (zinc finger protein 521): loss of function, (2% of 174 samples, HARTWIG_WGS_OVT_2023)
